Hyperorality
Homo sapiens, DisGeNET, all sources

UMLS: C1838320
Class: Finding

Score 0.1 to 0.3 (10):
- GRN (granulin precursor)
- MAPT (microtubule associated protein tau)
- PSEN1 (presenilin 1)
- VCP (valosin containing protein)
- SQSTM1 (sequestosome 1)
- CHMP2B (charged multivesicular body protein 2B)
- TREM2 (triggering receptor expressed on myeloid cells 2)
- TMEM106B (transmembrane protein 106B)
- SHANK3 (SH3 and multiple ankyrin repeat domains 3)
- C9orf72 (C9orf72-SMCR8 complex subunit)
